Organism: Nakaseomyces glabratus CBS 138
Source: Gene Ontology annotations
Aspect: molecular function
Evidence codes: ISM sequence model; ISO sequence orthology

Genes annotated directly (10):
- tD(GUC)1 (tRNA-Asp): enables, ISM PMID:9023104
- tD(GUC)10mt: enables, ISM PMID:9023104; ISO PMID:12527359
- tD(GUC)2 (tRNA-Asp): enables, ISM PMID:9023104
- tD(GUC)3 (tRNA-Asp): enables, ISM PMID:9023104
- tD(GUC)4 (tRNA-Asp): enables, ISM PMID:9023104
- tD(GUC)5 (tRNA-Asp): enables, ISM PMID:9023104
- tD(GUC)6 (tRNA-Asp): enables, ISM PMID:9023104
- tD(GUC)7 (tRNA-Asp): enables, ISM PMID:9023104
- tD(GUC)8 (tRNA-Asp): enables, ISM PMID:9023104
- tD(GUC)9 (tRNA-Asp): enables, ISM PMID:9023104

GO term: GAC codon-amino acid adaptor activity
A triplet codon-amino acid adaptor activity that recognizes a GAC codon.
Identifier: GO:0033458
Parent terms: is a triplet codon-amino acid adaptor activity
